Disease: Autosomal recessive spastic paraplegia type 60
Species: Homo sapiens
Database: Orphanet rare diseases and associated genes
Description: Autosomal recessive spastic paraplegia type 60 is a rare, complex hereditary spastic paraplegia disorder characterized by infantile onset of progressive lower limb spasticity, inability to walk, hypertonia and impaired vibration sense at ankles, with complicating signs including sensory impairment, nystagmus, motor axonal neuropathy and mild intellectual disability.
Identifier: ORPHA:401800
Parent terms: is a Autosomal recessive complex spastic paraplegia

Associated genes (1):
- WDR48 (WD repeat domain 48): disease-causing germline mutation(s), PMID:24482476
